Organism: Homo sapiens
Source: DSigDB
Evidence: approved drug, PubChem bioassay activity

Targets (20):
- GABRP (gamma-aminobutyric acid type A receptor subunit pi)
- GABRB1 (gamma-aminobutyric acid type A receptor subunit beta1)
- GABRB3 (gamma-aminobutyric acid type A receptor subunit beta3): Ki 0.275 uM; Ki 0.368 uM; Ki 0.392 uM; Ki 0.46 uM
- GABRG2 (gamma-aminobutyric acid type A receptor subunit gamma2): Ki 0.275 uM; Ki 0.368 uM; Ki 0.392 uM; Ki 0.46 uM
- GABRD (gamma-aminobutyric acid type A receptor subunit delta)
- MRGPRX1 (MAS related GPR family member X1)
- GABRA3 (gamma-aminobutyric acid type A receptor subunit alpha3): Ki 0.275 uM; Ki 0.471 uM; Ki 0.74 uM
- GABRA6 (gamma-aminobutyric acid type A receptor subunit alpha6)
- GABRA2 (gamma-aminobutyric acid type A receptor subunit alpha2): Ki 0.392 uM; Ki 0.46 uM
- GABRQ (gamma-aminobutyric acid type A receptor subunit theta)
- GABRA5 (gamma-aminobutyric acid type A receptor subunit alpha5): Ki 0.368 uM; Ki 0.52 uM
- TP53 (tumor protein p53): Ratio Potency (uM) 33.4915 uM
- HRH1 (histamine receptor H1): IC50 1.795 uM
- GABRE (gamma-aminobutyric acid type A receptor subunit epsilon)
- GABRB2 (gamma-aminobutyric acid type A receptor subunit beta2)
- GABRA4 (gamma-aminobutyric acid type A receptor subunit alpha4)
- GABRA1 (gamma-aminobutyric acid type A receptor subunit alpha1): Ki 0.605 uM; Ki 0.77 uM
- GABRG1 (gamma-aminobutyric acid type A receptor subunit gamma1)
- GABRG3 (gamma-aminobutyric acid type A receptor subunit gamma3)
- AR (androgen receptor): Potency 33.4915 uM

Compound: chlordiazepoxide
